Relations of Homo sapiens TSPAN31 in curated interaction databases, through Pathway Commons

TSPAN31 interacts with ALG11 (BioGRID) [PMID 33961781]; ALG14 (BioGRID) [PMID 33961781]; ALG3 (BioGRID) [PMID 33961781]; ARL6IP1 (BioGRID) [PMID 33961781]; ARV1 (BioGRID) [PMID 33961781]; ATP1B2 (BioGRID) [PMID 33961781]; ATP5PB (BioGRID) [PMID 33961781]; B4GALT7 (BioGRID) [PMID 33961781]; BCL2L13 (BioGRID) [PMID 33961781]; BMP10 (IntAct/BioGRID) [PMID 32296183]; CD63 (BioGRID) [PMID 33961781]; CD81 (BioGRID) [PMID 33961781]; CMTM5 (IntAct/BioGRID) [PMID 32296183]; CYP4F2 (IntAct) [PMID 32296183]; DAGLB (BioGRID) [PMID 33961781]; DNAJC1 (BioGRID) [PMID 33961781]; ELAVL1 (BioGRID) [PMID 19322201]; FAM162A (BioGRID) [PMID 33961781]; FITM2 (BioGRID) [PMID 33961781]; FXYD6 (BioGRID) [PMID 33961781]; GJA1 (BioGRID) [PMID 33961781]; GPR89A (BioGRID) [PMID 33961781]; GPR89B (BioGRID) [PMID 33961781]; HSDL1 (BioGRID) [PMID 33961781]; LAPTM4A (BioGRID) [PMID 33961781].
TSPAN31 interacts with LAPTM4B (BioGRID) [PMID 33961781]; LGALS3 (BioGRID) [PMID 33961781]; MFSD1 (BioGRID) [PMID 33961781]; MFSD12 (BioGRID) [PMID 33961781]; MKRN3 (BioGRID) [PMID 33961781]; MPZL1 (BioGRID) [PMID 33961781]; MT-ATP8 (BioGRID) [PMID 33961781]; MTCH2 (BioGRID) [PMID 33961781]; NAT8 (IntAct/BioGRID) [PMID 32296183]; NRM (BioGRID) [PMID 33961781]; POMK (BioGRID) [PMID 33961781]; PTPN1 (BioGRID) [PMID 33961781]; PTPN2 (BioGRID) [PMID 33961781]; RETREG2 (BioGRID) [PMID 33961781]; RETREG3 (BioGRID) [PMID 33961781]; RHOBTB3 (BioGRID) [PMID 33961781]; RIGI (BioGRID) [PMID 32513696]; SLC30A2 (IntAct) [PMID 32296183]; SLC35F2 (BioGRID) [PMID 33961781]; SLC7A2 (BioGRID) [PMID 33961781]; SPCS1 (BioGRID) [PMID 33961781]; STX4 (BioGRID) [PMID 33961781]; TMEM120B (BioGRID) [PMID 33961781]; TSPAN15 (BioGRID) [PMID 33961781]; TSPAN2 (IntAct/BioGRID) [PMID 32296183].
TSPAN31 interacts with VAMP3 (BioGRID) [PMID 33961781]; XPO5 (BioGRID) [PMID 33961781]; ZDHHC7 (BioGRID) [PMID 33961781].